Slc4a7
Mus musculus, miEAA, miRTarBase mature

microRNAs (5):
mmu-let-7b-5p, mmu-miR-124-3p, mmu-miR-3475-3p, mmu-miR-5114, mmu-miR-5133
